Gene set: MP:0009431 decreased fetal weight
Species: Mus musculus
Database: Enrichr library MGI Mammalian Phenotype 2017
Set type: genes associated with a phenotype

Genes (60):
- Dph1 (diphthamide biosynthesis 1)
- Lgr4 (leucine-rich repeat-containing G protein-coupled receptor 4)
- Kdm6b (KDM1 lysine (K)-specific demethylase 6B)
- Phlda2 (pleckstrin homology like domain, family A, member 2)
- Nkx2-1 (NK2 homeobox 1)
- Irs1 (insulin receptor substrate 1)
- Igf2 (insulin-like growth factor 2)
- Cbfa2t2 (CBFA2/RUNX1 translocation partner 2)
- Elovl1 (ELOVL fatty acid elongase 1)
- Raf1 (Raf1 proto-oncogene, serine/threonine kinase)
- Tnip1 (TNFAIP3 interacting protein 1)
- Plagl1 (pleiomorphic adenoma gene-like 1)
- Cpap (centrosome assembly and centriole elongation protein)
- ERVFRD-1
- Sin3b (transcriptional regulator, SIN3B (yeast))
- Pon3 (paraoxonase 3)
- Mapk6 (mitogen-activated protein kinase 6)
- Hells (helicase, lymphoid specific)
- Lin28a (lin-28 homolog A)
- Ptp4a2 (protein tyrosine phosphatase 4a2)
- Plk2 (polo like kinase 2)
- Nmnat2 (nicotinamide nucleotide adenylyltransferase 2)
- Oga (O-GlcNAcase)
- Fst (follistatin)
- C3 (complement component 3)
- Dgat2 (diacylglycerol O-acyltransferase 2)
- Fos (Fos proto-oncogene, AP-1 transcription factor subunit)
- Csnk1d (casein kinase 1, delta)
- Slc43a2 (solute carrier family 43, member 2)
- Nabp2 (nucleic acid binding protein 2)
- Slc52a3 (solute carrier protein family 52, member 3)
- Trpm6 (transient receptor potential cation channel, subfamily M, member 6)
- Ghr (growth hormone receptor)
- Cited1 (Cbp/p300-interacting transactivator with Glu/Asp-rich carboxy-terminal domain 1)
- Rgcc (regulator of cell cycle)
- Tex19.1 (testis expressed gene 19.1)
- Stac3 (SH3 and cysteine rich domain 3)
- Ssr3 (signal sequence receptor, gamma)
- Brca2 (breast cancer 2, early onset)
- Glg1 (golgi apparatus protein 1)
- Llgl2 (LLGL2 scribble cell polarity complex component)
- Gjb5 (gap junction protein, beta 5)
- Meg3 (maternally expressed 3)
- Nipbl (NIPBL cohesin loading factor)
- Ank1 (ankyrin 1, erythroid)
- Atmin (ATM interactor)
- Foxj1 (forkhead box J1)
- Adam17 (a disintegrin and metallopeptidase domain 17)
- Mest (mesoderm specific transcript)
- E2f3 (E2F transcription factor 3)
- Igf2r (insulin-like growth factor 2 receptor)
- Trip11 (thyroid hormone receptor interactor 11)
- Ehmt1 (euchromatic histone methyltransferase 1)
- Igf2bp1 (insulin-like growth factor 2 mRNA binding protein 1)
- Fgf9 (fibroblast growth factor 9)
- Elovl4 (ELOVL fatty acid elongase 4)
- Slc17a6 (solute carrier family 17 (sodium-dependent inorganic phosphate cotransporter), member 6)
- Mir92-1 (microRNA 92-1)
- Dnm3os (dynamin 3, opposite strand)
- Abca12 (ATP-binding cassette, sub-family A member 12)
